# RNA cap binding

Organism: Mus musculus
Source: Gene Ontology annotations
Aspect: molecular function
Evidence codes: IBA biological aspect of ancestor; IDA direct assay; IEA electronic annotation; ISO sequence orthology; ISS sequence or structural similarity

Binding to a 7-methylguanosine (m7G) group or derivative located at the 5' end of an RNA molecule.

Genes annotated directly (5):
- Larp1 (La ribonucleoprotein 1, translational regulator): enables, IEA; ISS; ISO
- Mcts1 (malignant T cell amplified sequence 1): enables, ISS; IEA; ISO
- Ncbp1 (nuclear cap binding protein subunit 1): enables, IEA; IBA
- Ncbp3 (nuclear cap binding subunit 3): enables, IDA PMID:26382858; IBA; IEA
- Snupn (snurportin 1): enables, IEA

Further genes annotated to more specific terms (11):
Fmr1, Dcps, Eif3d, Eif4e, Eif4e2, Ago2, Eif4e3, Cyfip1, Ncbp2, Gemin5, Eif4e1b

Identifier: GO:0000339
Parent terms: is a RNA binding
Child terms with annotated genes: RNA 7-methylguanosine cap binding (13); mRNA cap binding (4)
